Organism: Mus musculus
Source: MSigDB 2026.2.Mm, GO cellular component

Members (17):
Ints13, Ints14, Ints15, Ints4, Ints10, Ints6, Ints3, Ints7, Ints11, Ppp2r1a, Ints1, Ppp2ca, Ints8, Ints2, Ints12, Ints9, Ints5

Gene list: GOCC_INTAC_COMPLEX
INTAC complex
Exact source: GO:0160232
